# TG(20:3n6/18:1(11Z)/20:4(8Z,11Z,14Z,17Z))

Organism: Homo sapiens
Source: Harmonizome dataset HMDB Metabolites of Enzymes
Set type: metabolite
Association: protein-metabolite associations by manual literature curation
Measurement: association by literature curation

Genes (34):
APOA1 APOA4 APOA5 APOB APOC3 APOE CD36 CEL CES1 CETP CPT1A CPT1B CPT2 DGAT1 DGAT2 LIPA LIPC LIPE LIPF LIPG LPL MGLL MOGAT1 MOGAT2 MOGAT3
MTTP P4HB PLB1 PNLIP PNLIPRP1 PNLIPRP2 PNPLA3 PNPLA4 SLC27A1

Link: http://www.hmdb.ca/metabolites/HMDB53768
